# ERF73 binding targets

Organism: Arabidopsis thaliana
Source: Plant Cistrome DAP-seq (O'Malley et al. 2016)
Assay: DAP-seq on PCR-amplified, unmethylated leaf genomic DNA
Peaks: 219
Target rule: peak summit from 1,000 bp upstream to 200 bp downstream of the gene start

Genes with a peak near their start (69):
ABO5, AT1G04930, AT1G04945, AT1G11540, AT1G11630, AT1G11640, AT1G12030, AT1G15810, AT1G26100, AT1G27135, AT1G47497, AT1G48750, AT1G51370, AT1G63980, AT1G75000, AT2G01010, AT2G01020, AT2G01021, AT2G01023, AT2G02061, AT2G04090, AT2G08986, AT2G16586, AT2G21290, AT2G28600,
AT2G31018, AT2G32600, AT2G34530, AT2G34970, AT3G04650, AT3G07910, AT3G21215, AT3G23940, AT3G28330, AT3G29300, AT3G41979, AT3G45880, AT3G50790, AT3G50895, AT3G60410, AT4G02820, AT5G10340, AT5G14680, AT5G16235, AT5G48590, AT5G49138, AT5G58480, AT5G64320, B73, CAT5,
CSLB01, E2F3, ENODL17, EXO84B, FKBP15-2, GSL1, ISPF, LBD11, MKK5, NRAMP3, ORP1A, Phox4, RSW10, SHW1, SK13, SULA, SYN1, Tic20-I, TRM25

Family: AP2EREBP
Product: Integrase-type DNA-binding superfamily protein
GEO sample: GSM1925108
